microRNA set: TTI1
Species: Homo sapiens
Database: miEAA, miRTarBase mature

microRNAs (2):
- hsa-miR-98-5p
- hsa-miR-218-5p
